Organism: Homo sapiens
Source: GenCC gene-disease validity submissions

Genes (1):
- ASS1 (argininosuccinate synthase 1): supportive (autosomal recessive, Orphanet) PMID:20301631

Disease: acute neonatal citrullinemia type I
Identifier: MONDO:0016600
